Gene set: Self-reported polymyalgia rheumatica 20002 1377
Species: Homo sapiens
Database: Enrichr library UK Biobank GWAS v1
Set type: genes mapped to variants associated with a trait
Resource: https://www.ukbiobank.ac.uk/tag/gwas/

Genes (9):
HLA-DRB1, DDR1, NFKBIL1, PAX5, HLA-B, MUCL3, TSKU, EHMT2, BRD2
